DisGeNET Gene-Disease Associations
Organism: Homo sapiens
Source: Harmonizome
Gene-disease associations sourced from curated repositories, GWAS catalogues, animal models and the scientific literature

Sciatic Nerve Palsy: CALCA, RARA, RARB, RXRA
Rectoperineal Fistula: DACT1, SALL1
  The presence of a fistula between the perineum and the rectum. (Human Phenotype Ontology, HP_0004792)
Autoimmune Disease, Susceptibility To, 1: FOXD3
Sudden Unexplained Infant Death: SCN5A
Unc13D Deficiency: TFEB, UNC13D
Venous Reflux: MAPK3, PIK3CA, PIK3CB, PIK3CD, PIK3CG, SERPINC1
Valve Anomalies: ADAMTS10, FOXC1, FSTL1, NOTCH1
Resectable Dedifferentiated Liposarcoma: CTLA4
Autoimmune Disease, Multisystem, With Facial Dysmorphism: ITCH
Upgaze Palsy: ATP13A2, ATXN1, KCNC3, KCNMA1, POLG, TWNK
High Astigmatism: PLK3
Clostridium Difficile Colitis: ACAD8, DEFA6, IL23A, REG1A
Downling-Degos Disease: POFUT1, POGLUT1
Suspected Inflammatory Arthritis: ACR
Cavernous Angioma, Central Nervous System: CCM2, KRIT1
Complex Glycerol Kinase Deficiency: GK, IL1RAPL1, NR0B1
Malignant Lipomatous Neoplasm: DDIT3
Fatty Acid Deficiency: ELOVL4, FADS2
Cervical Pregnancy: MTX1
Ischemic Nephropathy: CD40, TNF
Loss Of Cervical Lordosis: ROM1
Progressive Post Hemorrhagic Ventricular Dilatation: B2M
Non-Toxic Multinodular Goiter: DICER1, FNDC5, TNF
Neuro-Degenerative Disease: APOE
Autoimmune Enteropathy: FOXP3, IL17A, IL2RA, USH1C
Vitamin E Deficiency: ALB, CD36, FXN, GPX4, SLC4A1, TTPA
Lung Disease With Systemic Sclerosis: GDF15, IL33
Late Onset Atopic Dermatitis: CHI3L1, SPINK5
Non-Bacterial Thrombotic Endocarditis: MUC16
Nablus Mask-Like Facial Syndrome: CIBAR1
